# propanoate transmembrane transport (GO:0015730)

Organism: Mus musculus
Source: miEAA, GO Annotations indirect mature

microRNAs (13):
mmu-miR-466k, mmu-miR-466a-5p, mmu-miR-466l-5p, mmu-miR-466p-5p, mmu-miR-1198-5p, mmu-miR-466i-5p, mmu-miR-297b-5p, mmu-miR-297c-5p, mmu-miR-466e-5p, mmu-miR-1187, mmu-miR-297a-5p, mmu-miR-466d-5p, mmu-miR-511-3p
